GO term: purine ribonucleotide catabolic process
Species: Sus scrofa
Database: Gene Ontology annotations
Description: The chemical reactions and pathways resulting in the breakdown of a purine ribonucleotide, a compound consisting of ribonucleoside (a purine base linked to a ribose sugar) esterified with a phosphate group at either the 3' or 5'-hydroxyl group of the sugar.
Identifier: GO:0009154
Synonyms: purine ribonucleotide breakdown; purine ribonucleotide catabolism; purine ribonucleotide degradation
Parent terms: is a purine nucleotide catabolic process; is a purine ribonucleotide metabolic process; is a ribonucleotide catabolic process
Child terms with annotated genes: AMP catabolic process (6); cAMP catabolic process (6); IMP catabolic process (4); ADP catabolic process (30); GMP catabolic process (6); cGMP catabolic process (2); GDP catabolic process (2)
Aspect: biological process
Evidence codes: IBA biological aspect of ancestor; IEA electronic annotation

Genes annotated directly (4):
- HINT1 (histidine triad nucleotide binding protein 1): involved in, IBA; IEA
- NT5C2 (5'-nucleotidase, cytosolic II): involved in, IBA
- NT5DC4 (5'-nucleotidase domain containing 4): involved in, IBA
- PDE2A (phosphodiesterase 2A): involved in, IEA

Further genes annotated to more specific terms (48):
- GPI (glucose-6-phosphate isomerase)
- GDA (guanine deaminase)
- PGAM1 (phosphoglycerate mutase 1)
- PDE4B (phosphodiesterase 4B)
- PKM (pyruvate kinase M1/2)
- NT5M (5',3'-nucleotidase, mitochondrial)
- HPRT1 (hypoxanthine phosphoribosyltransferase 1)
- PDE4A (phosphodiesterase 4A)
- PDE4D (phosphodiesterase 4D)
- ENO4 (enolase 4)
- PGK2 (phosphoglycerate kinase 2)
- ADPGK (ADP dependent glucokinase)
- HKDC1 (hexokinase domain containing 1)
- NUDT18 (nudix hydrolase 18)
- ENTPD1 (ectonucleoside triphosphate diphosphohydrolase 1)
- ENTPD4 (ectonucleoside triphosphate diphosphohydrolase 4)
- PFKM (phosphofructokinase, muscle)
- XDH (xanthine dehydrogenase)
- ALDOB (aldolase, fructose-bisphosphate B)
- PDE9A (phosphodiesterase 9A)
- PDE8A (phosphodiesterase 8A)
- ALDOA (aldolase, fructose-bisphosphate A)
- ENO3 (enolase 3)
- PGK1 (phosphoglycerate kinase 1)
- ENO2 (enolase 2)
- PFKL (phosphofructokinase, liver type)
- PDE4C (phosphodiesterase 4C)
- HK1 (hexokinase 1)
- PKLR (pyruvate kinase L/R)
- ALDOC (aldolase, fructose-bisphosphate C)
- PFKP (phosphofructokinase, platelet)
- HK2 (hexokinase 2)
- NT5C1B (5'-nucleotidase, cytosolic IB)
- PGAM2 (phosphoglycerate mutase 2)
- UCP2 (uncoupling protein 2)
- NT5C (5', 3'-nucleotidase, cytosolic)
- NT5E (5'-nucleotidase ecto)
- ENO1 (enolase 1)
- BPGM (bisphosphoglycerate mutase)
- NT5C1A (5'-nucleotidase, cytosolic IA)
- PFKFB2 (6-phosphofructo-2-kinase/fructose-2,6-biphosphatase 2)
- URAD (ureidoimidazoline (2-oxo-4-hydroxy-4-carboxy-5-) decarboxylase)
- PDE8B (phosphodiesterase 8B)
- HK3 (hexokinase 3)
- GAPDHS (glyceraldehyde-3-phosphate dehydrogenase, spermatogenic)
- TPI1 (triosephosphate isomerase 1)
- ADA (adenosine deaminase)
- GAPDH (glyceraldehyde-3-phosphate dehydrogenase)
